Organism: Mus musculus
Source: Alliance of Genome Resources curated wild-type expression
Aspect: anatomical structure

Genes expressed here (218):
- Nid2: (TS23, RNA in situ)
- Chd4: (TS23, immunohistochemistry) PMID:23201013
- Lilrb4a (leukocyte immunoglobulin-like receptor, subfamily B, member 4A): (TS28, RNA in situ); (TS23, RNA in situ)
- Has3: (TS25, immunohistochemistry) PMID:24057227
- Hoxa11: (TS23, RNA in situ)
- Cyp4a10: (TS23, RNA in situ)
- Fzd7: (TS23, RNA in situ) PMID:21267068
- Arfgap2: (TS27, RNA in situ)
- Npr3: (TS23, RNA in situ)
- Nebl: (TS23, RNA in situ)
- Pcna: (TS22, immunohistochemistry) PMID:24440154
- Wnt4: (TS25, RNA in situ); (TS23, RNA in situ) PMID:21267068; 2 more
- Nfat5: (TS23, RNA in situ) PMID:21267068; (TS26, RNA in situ)
- Cdc42: (TS23, RNA in situ) PMID:21267068
- Nr1h4: (TS23, RNA in situ)
- Ace2: (TS26, RNA in situ)
- Dkk1: (TS26, RNA in situ); (TS23, RNA in situ)
- Dzip1: (TS23, RNA in situ)
- Ctnnb1 (catenin beta 1): (TS23, RNA in situ) PMID:21267068
- Mdm2: (TS22, immunohistochemistry) PMID:21420949
- Dkk2 (dickkopf WNT signaling pathway inhibitor 2): (TS26, RNA in situ); (TS23, RNA in situ) PMID:21267068
- Alx1: (TS23, RNA in situ)
- Bach2os: (TS23, RNA in situ)
- Csnk1a1: (TS26, RNA in situ)
- Foxd1: (TS27, RNA in situ); (TS23, immunohistochemistry); 3 more
- Rassf2: (TS23, RNA in situ) PMID:21386911
- Col6a3: (TS23, RNA in situ)
- Gna14: (TS26, RNA in situ)
- Cdkn1c: (TS26, RNA in situ)
- Niban1: (TS23, RNA in situ)
- Gucy1a1 (guanylate cyclase 1, soluble, alpha 1): (TS26, RNA in situ)
- Cxxc4: (TS26, RNA in situ); (TS23, RNA in situ) PMID:21267068
- Tgfb2: (TS23, RNA in situ)
- Cdh11: (TS26, RNA in situ)
- Zbtb7a: (TS27, RNA in situ)
- Hand1: (TS23, RNA in situ)
- Spi1: (TS23, RNA in situ)
- Axin2: (TS23, RNA in situ) PMID:21267068
- Tmod3: (TS26, RNA in situ)
- Gm2a: (TS26, RNA in situ)
- Ctnna1: (TS26, RNA in situ)
- Fgf1: (TS26, RNA in situ)
- Pdgfra (platelet derived growth factor receptor, alpha polypeptide): (TS26, RNA in situ); (TS23, RNA in situ)
- Fyn: (TS26, RNA in situ)
- Fzd10: (TS23, RNA in situ) PMID:21267068
- Gria4: (TS23, RNA in situ)
- Has2 (hyaluronan synthase 2): (TS25, immunohistochemistry) PMID:24057227
- Ppp3ca: (TS23, RNA in situ) PMID:21267068
- Ptch1: (TS27, RNA in situ); (TS23, RNA in situ); 1 more
- Ptpro: (TS23, RNA in situ)
- Col16a1: (TS23, RNA in situ)
- Hapln1: (TS23, RNA in situ)
- Sparc (secreted acidic cysteine rich glycoprotein): (TS23, RNA in situ)
- Tgm5: (TS23, RNA in situ)
- Fblim1: (TS27, RNA in situ)
- Ccnd2 (cyclin D2): (TS26, RNA in situ)
- Sncaip: (TS23, RNA in situ)
- Runx2 (runt related transcription factor 2): (TS23, RNA in situ) PMID:19000842
- Hoxa10: (TS23, RNA in situ)
- 9230104K21Rik: (TS23, RNA in situ)
- Id1 (inhibitor of DNA binding 1, HLH protein): (TS23, RNA in situ)
- Extl3: (TS26, RNA in situ)
- Col14a1: (TS23, RNA in situ)
- Tgfb1i1: (TS23, RNA in situ)
- Arhgef25: (TS23, RNA in situ) PMID:21267068
- Nr2f2: (TS23, RNA in situ)
- Tshz3: (TS23, RNA in situ)
- Baz2a: (TS23, RNA in situ)
- Pole3: (TS27, RNA in situ)
- Aldh7a1: (TS26, RNA in situ)
- Zeb2: (TS26, RNA in situ)
- Aff3: (TS23, RNA in situ)
- Rem1: (TS23, RNA in situ)
- C1qbp: (TS23, RNA in situ)
- Vcan (versican): (TS23, RNA in situ)
- Dlst: (TS26, RNA in situ)
- Ccn4: (TS23, RNA in situ) PMID:21267068
- Lef1: (TS23, RNA in situ) PMID:21267068; (TS26, RNA in situ)
- Mecom: (TS27, RNA in situ)
- Egr1: (TS23, RNA in situ)
- Tes: (TS23, RNA in situ)
- Gja1: (TS23, RNA in situ)
- Wt1: (TS23, immunohistochemistry); (TS23, immunohistochemistry) PMID:18618131; 2 more
- Mfap4: (TS23, RNA in situ)
- Anp32b: (TS26, RNA in situ)
- Kremen1: (TS23, RNA in situ) PMID:21267068
- Fgfr2: (TS26, RNA in situ)
- Sfrp2: (TS23, RNA in situ) PMID:21267068
- Col3a1: (TS23, RNA in situ) PMID:21386911; (TS23, RNA in situ)
- Elavl1: (TS23, RNA in situ)
- Gart: (TS26, RNA in situ)
- Wscd1: (TS26, RNA in situ)
- Tbc1d14: (TS26, RNA in situ)
- Myl9: (TS23, RNA in situ)
- Pid1: (TS23, RNA in situ)
- Dact1: (TS23, RNA in situ); (TS23, RNA in situ) PMID:21267068
- Dnm3os: (TS23, RNA in situ)
- Wnt5a (WNT family member 5A): (TS23, RNA in situ) PMID:21267068
- Rarb: (TS26, RNA in situ); (TS28, RNA in situ)
- Emilin1: (TS26, RNA in situ); (TS23, RNA in situ)
- Wnt11: (TS26, RNA in situ); (TS23, RNA in situ) PMID:21267068; 1 more
- Fzd1: (TS23, RNA in situ) PMID:21267068
- Col9a1: (TS23, RNA in situ)
- Col23a1: (TS23, RNA in situ)
- Fzd2: (TS23, RNA in situ) PMID:21267068
- Mmrn1: (TS23, RNA in situ)
- Cyp7b1: (TS26, RNA in situ)
- Nfs1 (nitrogen fixation gene 1 (S. cerevisiae)): (TS23, RNA in situ)
- Pla2g4a: (TS26, RNA in situ)
- Slit2: (TS26, RNA in situ)
- Fhl1 (four and a half LIM domains 1): (TS27, RNA in situ)
- Prrx1 (paired related homeobox 1): (TS23, RNA in situ)
- Loxl2: (TS28, RNA in situ)
- Hmgb1: (TS27, RNA in situ)
- Syisl: (TS23, RNA in situ)
- Cpt1c: (TS26, RNA in situ)
- Lgals1: (TS23, RNA in situ)
- Sfrp4: (TS23, RNA in situ) PMID:21267068
- Gas6: (TS23, RNA in situ)
- Rspo1: (TS23, RNA in situ) PMID:21267068
- Myct1: (TS23, RNA in situ)
- Sox7: (TS23, RNA in situ)
- Sox18: (TS23, RNA in situ)
- Ptn: (TS23, RNA in situ)
- Meis1: (TS27, immunohistochemistry); (TS27, immunohistochemistry) PMID:24440154; 3 more
- Col6a1: (TS26, RNA in situ); (TS28, RNA in situ)
- Acat2: (TS26, RNA in situ)
- Kcnj16: (TS26, RNA in situ)
- Bcl6b: (TS23, RNA in situ)
- Heyl: (TS23, RNA in situ)
- Ppm1l: (TS26, RNA in situ)
- Clmn: (TS23, RNA in situ)
- Arc: (TS26, RNA in situ); (TS28, RNA in situ)
- Rarres2: (TS23, RNA in situ); (TS23, RNA in situ) PMID:19000842
- Col4a1: (TS26, RNA in situ)
- Lrp2: (TS23, immunohistochemistry)
- Gulp1: (TS23, RNA in situ)
- Vim: (TS26, RNA in situ)
- Prickle2: (TS23, RNA in situ)
- Me2: (TS23, RNA in situ)
- Pdha1: (TS26, RNA in situ)
- Edaradd: (TS23, RNA in situ)
- Peg3: (TS23, RNA in situ)
- Nampt: (TS23, RNA in situ)
- Sema5a: (TS23, RNA in situ); (TS26, RNA in situ)
- Eya4 (EYA transcriptional coactivator and phosphatase 4): (TS23, RNA in situ)
- App: (TS26, RNA in situ)
- Tcf21: (TS27, RNA in situ); (TS23, RNA in situ)
- Nts: (TS23, RNA in situ) PMID:19000842; (TS23, RNA in situ)
- Col5a2 (collagen, type V, alpha 2): (TS23, RNA in situ)
- Ms4a6b: (TS23, RNA in situ)
- Igf1: (TS23, RNA in situ)
- Nkd1: (TS23, RNA in situ) PMID:21267068
- Dkk3: (TS23, RNA in situ) PMID:21267068
- Mtmr7 (myotubularin related protein 7): (TS23, RNA in situ)
- Dvl3: (TS23, RNA in situ) PMID:21267068
- Zeb1: (TS23, RNA in situ)
- Ptp4a3: (TS26, RNA in situ)
- Tpm2: (TS23, RNA in situ)
- Dusp6: (TS23, RNA in situ)
- Bmp2: (TS26, RNA in situ)
- Tgfbi: (TS23, RNA in situ)
- Mfap2: (TS23, RNA in situ)
- Sfrp1: (TS23, RNA in situ) PMID:21267068
- Ptger4: (TS28, RNA in situ) PMID:35037469
- Reln: (TS23, RNA in situ)
- Wnk1: (TS26, RNA in situ)
- Pdgfrb (platelet derived growth factor receptor, beta polypeptide): (TS28, RNA in situ) PMID:35037469
- Actc1 (actin, alpha, cardiac muscle 1): (TS26, RNA in situ)
- Dcn: (TS28, RNA in situ); (TS26, RNA in situ)
- Nr2c1: (TS24, RNA in situ) PMID:8626614
- Kmt2e: (TS23, RNA in situ)
- S1pr3: (TS23, RNA in situ)
- Mgp: (TS26, RNA in situ); (TS28, RNA in situ)
- Chst2: (TS26, RNA in situ)
- Rassf9: (TS26, RNA in situ)
- Gsn: (TS28, RNA in situ)
- Lix1l: (TS23, RNA in situ)
- Stard4: (TS23, RNA in situ)
- Fgf20: (TS23, RNA in situ)
- Csrp1: (TS23, RNA in situ); (TS26, RNA in situ)
- Tcf7: (TS23, RNA in situ) PMID:21267068
- Col4a3: (TS23, RNA in situ)
- Ifit1: (TS26, RNA in situ); (TS28, RNA in situ)
- Tek: (TS26, immunohistochemistry) PMID:10446940
- Dkk4: (TS23, RNA in situ) PMID:21267068
- Tjp1: (TS26, RNA in situ)
- Fhl2: (TS23, RNA in situ)
- Sfi1: (TS26, RNA in situ); (TS28, RNA in situ)
- Dspp: (TS27, immunohistochemistry) PMID:16937369
- Pgf: (TS23, RNA in situ)
- Slc1a1: (TS26, RNA in situ)
- Snai2: (TS23, RNA in situ)
- Plat: (TS26, RNA in situ)
- Cxcl12: (TS26, RNA in situ); (TS28, RNA in situ)
- Csf1r: (TS23, RNA in situ)
- Ccnd1: (TS26, RNA in situ)
- Olfml3 (olfactomedin-like 3): (TS23, RNA in situ); (TS26, RNA in situ); 1 more
- Nfatc4: (TS23, RNA in situ) PMID:21267068
- Prokr1: (TS28, RNA in situ)
- Id2: (TS23, RNA in situ); (TS27, RNA in situ)
- Cfh: (TS28, RNA in situ); (TS26, RNA in situ)
- Ctsb (cathepsin B): (TS23, RNA in situ)
- Gpc3: (TS23, RNA in situ)
- Sema3a: (TS26, RNA in situ)
- Mdk: (TS26, RNA in situ)
- Kpna2: (TS28, RNA in situ)
- Id3: (TS26, RNA in situ); (TS23, RNA in situ)
- Pygo2: (TS23, RNA in situ) PMID:21267068
- Ltbp1: (TS23, RNA in situ)
- Penk: (TS26, RNA in situ)
- Tcf7l1: (TS23, RNA in situ) PMID:21267068
- Lyve1: (TS28, immunohistochemistry) PMID:21181199
- Aldh1a2: (TS26, RNA in situ); (TS22, RNA in situ) PMID:11138002
- Ano1: (TS23, RNA in situ)
- Bmp4: (TS26, RNA in situ)
- Npy2r: (TS23, RNA in situ); (TS23, RNA in situ) PMID:19000842
- Khsrp: (TS23, RNA in situ)

Further genes annotated to more specific terms (1):
- Serpinf1 (serine (or cysteine) peptidase inhibitor, clade F, member 1)

Structure: renal cortical interstitium
Identifier: EMAPA:28136
Parent terms: part of renal cortex; part of renal interstitium
Child terms with annotated genes: renal cortical fibroblasts (14); resident macrophage of the cortex (2)
